Organism: Caenorhabditis elegans
Source: WormEnrichr library GO Molecular Function GeneRIF
Set type: genes linked to the term through PubMed papers that mention both

Genes (46):
- adr-1 (A-to-I RNA editing regulator adr-1)
- ain-1 (ALG-1 INteracting protein)
- ain-2 (ALG-1)
- atf-6 (Transcription factor atf-6 homolog)
- cebp-1 (CCAAT/enhancer-binding protein homolog 1)
- cep-1 (Transcription factor cep-1)
- cye-1 (G1/S-specific cyclin-E)
- egl-5 (Homeobox protein egl-5)
- fbf-1 (Fem-3 mRNA-binding factor 1)
- fbf-2 (Fem-3 mRNA-binding factor 2)
- fem-3 (Sex-determination protein fem-3)
- fib-1 (rRNA 2'-O-methyltransferase fibrillarin)
- gld-1 (Female germline-specific tumor suppressor gld-1)
- glp-1 (glp-1/Notch intracellular domain)
- hbl-1 (C2H2-type domain-containing protein;Hunchback-like protein)
- hen-1 (HEsitatioN behavior)
- let-7 (ncRNA)
- lin-14 (Protein lin-14)
- lin-28 (Protein lin-28)
- lin-4 (ncRNA)
- lin-41 (Protein lin-41)
- lip-1 (Dual specificity protein phosphatase lip-1)
- mbk-2 (Dual specificity tyrosine-phosphorylation-regulated kinase mbk-2)
- mex-3 (Growth-regulating factor;K Homology domain-containing protein)
- mir-124 (ncRNA)
- mir-84 (ncRNA)
- ncl-1 (B box-type domain-containing protein;B-box type zinc finger protein ncl-1;RING-type E3 ubiquitin transferase)
- neg-1 (Negative Effect on Gut development)
- nhr-23 (Nuclear hormone receptor family member nhr-23)
- nhr-25 (Nuclear hormone receptor family member nhr-25)
- nos-2 (Nanos-type domain-containing protein)
- oma-1 (CCCH-type zinc finger protein oma-1)
- pab-1 (Polyadenylate-binding protein)
- pab-2 (Polyadenylate-binding protein)
- pal-1 (Homeobox protein pal-1)
- pos-1 (RNA-binding protein pos-1)
- puf-5 (Pumilio domain-containing protein 5)
- puf-6 (Pumilio domain-containing protein 6)
- puf-7 (Pumilio domain-containing protein 7)
- puf-8 (PUM-HD domain-containing protein)
- puf-9 (PUM-HD domain-containing protein)
- sop-2 (Polycomb protein sop-2;SAM domain-containing protein)
- spn-4 (RRM domain-containing protein)
- stau-1 (DRBM domain-containing protein)
- tra-1 (Sex-determining transformer protein 1)
- zif-1 (Zinc finger-interacting factor 1)

Gene set: mRNA 3'-UTR binding (GO:0003730)
